Gene set: hsa-miR-140-3p
Species: Homo sapiens
Database: Harmonizome dataset MiRTarBase microRNA Targets
Link: http://mirtarbase.mbc.nctu.edu.tw/php/detail.php?mirtid=MIRT021663
Set type: microRNA
Association: target gene-microRNA associations from low-throughput or high-throughput microRNA targeting studies
Measurement: association by data aggregation

Genes (25):
HEATR5B, SS18, ZBTB21, USP46, KIF21A, DNAJC9, SCD5, EPRS1, ZNF490, CAPZA1, ABL2, UBE2C, FAU, AIFM2, TUBA1B, RAB31, NFYA, NUFIP2, WDR26, INTS14, SERTAD4, PITPNB, SLC39A10, ACVR2B, MAPK8
